# phenazopyridine

Organism: Homo sapiens
Source: DrugCentral

Targets (10):
- SCN8A (sodium voltage-gated channel alpha subunit 8): blocker; mechanism of action; ion channel
- SCN2A (sodium voltage-gated channel alpha subunit 2): blocker; mechanism of action; ion channel
- SCN7A (sodium voltage-gated channel alpha subunit 7): blocker; mechanism of action; ion channel
- SCN9A (sodium voltage-gated channel alpha subunit 9): blocker; mechanism of action; ion channel
- SCN3A (sodium voltage-gated channel alpha subunit 3): blocker; mechanism of action; ion channel
- SCN10A (sodium voltage-gated channel alpha subunit 10): blocker; mechanism of action; ion channel
- SCN1A (sodium voltage-gated channel alpha subunit 1): blocker; mechanism of action; ion channel
- SCN5A (sodium voltage-gated channel alpha subunit 5): blocker; mechanism of action; ion channel
- SCN11A (sodium voltage-gated channel alpha subunit 11): blocker; mechanism of action; ion channel
- SCN4A (sodium voltage-gated channel alpha subunit 4): blocker; mechanism of action; ion channel
